Arthrogryposis multiplex congenita
Homo sapiens, Human Phenotype Ontology gene annotations

Multiple congenital contractures in different body areas.

Identifier: HP:0002804
Synonyms: Arthrogryposis; Arthrogryposis multiplex; Arthrogryposis, congenital; Multiple congenital contractures
Parent terms: is a Congenital contracture

Genes with this phenotype in their diseases (126):
- ABCC8 (ATP binding cassette subfamily C member 8): Isolated permanent neonatal diabetes mellitus (ORPHA:99885, frequent)
- ACTA1 (actin alpha 1, skeletal muscle): Typical nemaline myopathy (ORPHA:171436, occasional); Intermediate nemaline myopathy (ORPHA:171433, very rare); Severe congenital nemaline myopathy (ORPHA:171430, occasional); 2 more
- ADGRG6 (adhesion G protein-coupled receptor G6): lethal congenital contracture syndrome 9 (OMIM:616503, 4/4)
- AGTPBP1 (ATP/GTP binding carboxypeptidase 1): Pontocerebellar hypoplasia type 1 (ORPHA:2254, very rare)
- ALG3 (ALG3 alpha-1,3- mannosyltransferase): ALG3-CDG (ORPHA:79321, very rare); ALG3-congenital disorder of glycosylation (OMIM:601110)
- ASCC1 (activating signal cointegrator 1 complex subunit 1): spinal muscular atrophy with congenital bone fractures 2 (OMIM:616867, 2/2)
- AUTS2 (activator of transcription and developmental regulator AUTS2): Autism spectrum disorder due to AUTS2 deficiency (ORPHA:352490, occasional); autism spectrum disorder due to AUTS2 deficiency (OMIM:615834, 2/2)
- BICD2 (BICD cargo adaptor 2): spinal muscular atrophy, lower extremity-predominant, 2b, prenatal onset, autosomal dominant (OMIM:618291, 1/2)
- BLTP1 (bridge-like lipid transfer protein family member 1): Alkuraya-Kucinskas syndrome (OMIM:617822)
- CACNA1E (calcium voltage-gated channel subunit alpha1 E): developmental and epileptic encephalopathy, 69 (OMIM:618285)
- CDK5 (cyclin dependent kinase 5): lissencephaly 7 with cerebellar hypoplasia (OMIM:616342, 10/10)
- CEP55 (centrosomal protein 55): multinucleated neurons-anhydramnios-renal dysplasia-cerebellar hypoplasia-hydranencephaly syndrome (OMIM:236500, 12/12)
- CFL2 (cofilin 2): Typical nemaline myopathy (ORPHA:171436, occasional)
- CHAT (choline O-acetyltransferase): congenital myasthenic syndrome 6 (OMIM:254210)
- CHMP1A (charged multivesicular body protein 1A): pontocerebellar hypoplasia type 8 (OMIM:614961, 2/6)
- CHRNA1 (cholinergic receptor nicotinic alpha 1 subunit): myasthenic syndrome, congenital, 1B, fast-channel (OMIM:608930)
- CHRNE (cholinergic receptor nicotinic epsilon subunit): congenital myasthenic syndrome 4C (OMIM:608931)
- CHRNG (cholinergic receptor nicotinic gamma subunit): autosomal recessive multiple pterygium syndrome (OMIM:265000, 12/12); Autosomal recessive multiple pterygium syndrome (ORPHA:2990, frequent)
- CHST14 (carbohydrate sulfotransferase 14): Musculocontractural Ehlers-Danlos syndrome (ORPHA:2953, very frequent); Ehlers-Danlos syndrome, musculocontractural type 1 (OMIM:601776)
- CLCN3 (Cl-/H+ antiporter 3): neurodevelopmental disorder with hypotonia and brain abnormalities (OMIM:619512, 1/9)
- CNTNAP1 (contactin associated protein 1): congenital hypomyelinating neuropathy 3 (OMIM:618186, very rare)
- DHCR24 (24-dehydrocholesterol reductase): desmosterolosis (OMIM:602398)
- DOK7 (docking protein 7): Fetal akinesia deformation sequence (ORPHA:994, very frequent)
- DSE (dermatan sulfate epimerase): Musculocontractural Ehlers-Danlos syndrome (ORPHA:2953, very frequent)
- DST (dystonin): congenital myopathy 29 (OMIM:621510, 7/7)
- EEFSEC (eukaryotic elongation factor, selenocysteine-tRNA specific): neurodevelopmental disorder with progressive spasticity and brain abnormalities (OMIM:621102, 1/1)
- ERBB3 (erb-b2 receptor tyrosine kinase 3): visceral neuropathy, familial, 1, autosomal recessive (OMIM:243180, 3/6); lethal congenital contracture syndrome 2 (OMIM:607598)
- ERCC1 (ERCC excision repair 1, endonuclease non-catalytic subunit): cerebrooculofacioskeletal syndrome 4 (OMIM:610758, 1/1); COFS syndrome (ORPHA:1466, very frequent)
- ERCC2 (ERCC excision repair 2, TFIIH core complex helicase subunit): COFS syndrome (ORPHA:1466, very frequent)
- ERCC5 (ERCC excision repair 5, endonuclease): cerebrooculofacioskeletal syndrome 3 (OMIM:616570, 5/5); COFS syndrome (ORPHA:1466, very frequent)
- ERCC6 (ERCC excision repair 6, chromatin remodeling factor): COFS syndrome (ORPHA:1466, very frequent); cerebrooculofacioskeletal syndrome 1 (OMIM:214150)
- ERGIC1 (endoplasmic reticulum-golgi intermediate compartment 1): arthrogryposis multiplex congenita 2, neurogenic type (OMIM:208100)
- EXOC7 (exocyst complex component 7): neurodevelopmental disorder with seizures and brain atrophy (OMIM:619072)
- EXOSC3 (exosome component 3): Pontocerebellar hypoplasia type 1 (ORPHA:2254, very rare)
- EXOSC8 (exosome component 8): Pontocerebellar hypoplasia type 1 (ORPHA:2254, very rare)
- EXOSC9 (exosome component 9): Pontocerebellar hypoplasia type 1 (ORPHA:2254, very rare)
- FAM20C (FAM20C golgi associated secretory pathway kinase): lethal osteosclerotic bone dysplasia (OMIM:259775, occasional)
- FBN2 (fibrillin 2): Congenital contractural arachnodactyly (ORPHA:115, very frequent)
- FKBP10 (FKBP prolyl isomerase 10): Bruck syndrome (ORPHA:2771, very frequent)
- FLVCR1 (FLVCR choline and heme transporter 1): neurodevelopmental disorder with microcephaly, absent speech, and hypotonia (OMIM:621060, 1/1)
- GBA1 (glucosylceramidase beta 1): Gaucher disease perinatal lethal (OMIM:608013, 1/1); Fetal Gaucher disease (ORPHA:85212, very frequent); Gaucher disease type 2 (ORPHA:77260, occasional)
- GBE1 (1,4-alpha-glucan branching enzyme 1): glycogen storage disease due to glycogen branching enzyme deficiency (OMIM:232500)
- GCK (glucokinase): Isolated permanent neonatal diabetes mellitus (ORPHA:99885, frequent)
- GFM2 (GTP dependent ribosome recycling factor mitochondrial GFM2): combined oxidative phosphorylation deficiency 39 (OMIM:618397, 2/2)
- GFPT1 (glutamine--fructose-6-phosphate transaminase 1): congenital myasthenic syndrome 4C (OMIM:608931)
- GLDN (gliomedin): Fetal akinesia deformation sequence (ORPHA:994, very frequent)
- GLE1 (GLE1 RNA export mediator): lethal congenital contracture syndrome 1 (OMIM:253310); lethal arthrogryposis-anterior horn cell disease syndrome (OMIM:611890)
- GNB2 (G protein subunit beta 2): neurodevelopmental disorder with hypotonia and dysmorphic facies (OMIM:619503, 1/1)
- GNPTAB (N-acetylglucosamine-1-phosphate transferase subunits alpha and beta): mucolipidosis type II (OMIM:252500, 1/7)
- HSPG2 (heparan sulfate proteoglycan 2): Schwartz-Jampel syndrome (ORPHA:800, very frequent)
- IBA57 (iron-sulfur cluster assembly factor IBA57): multiple mitochondrial dysfunctions syndrome 3 (OMIM:615330, 2/2)
- INS (insulin): Isolated permanent neonatal diabetes mellitus (ORPHA:99885, frequent)
- ITGA6 (integrin subunit alpha 6): junctional epidermolysis bullosa with pyloric atresia (OMIM:226730)
- ITGB4 (integrin subunit beta 4): junctional epidermolysis bullosa with pyloric atresia (OMIM:226730)
- KAT6B (lysine acetyltransferase 6B): Genitopatellar syndrome (ORPHA:85201, very frequent)
- KBTBD13 (kelch repeat and BTB domain containing 13): Childhood-onset nemaline myopathy (ORPHA:171439, very rare)
- KCNJ11 (potassium inwardly rectifying channel subfamily J member 11): Isolated permanent neonatal diabetes mellitus (ORPHA:99885, frequent)
- KIDINS220 (kinase D interacting substrate 220): ventriculomegaly and arthrogryposis (OMIM:619501, 3/3)
- KIF14 (kinesin family member 14): lethal fetal cerebrorenogenitourinary agenesis/hypoplasia syndrome (OMIM:616258, 2/2)
- KIF21A (kinesin family member 21A): Fetal akinesia deformation sequence (ORPHA:994, very frequent)
- KIF5C (kinesin family member 5C): complex cortical dysplasia with other brain malformations 2 (OMIM:615282, 1/1)
- KLHL40 (kelch like family member 40): Severe congenital nemaline myopathy (ORPHA:171430, occasional)
- KLHL41 (kelch like family member 41): Typical nemaline myopathy (ORPHA:171436, occasional); Intermediate nemaline myopathy (ORPHA:171433, very rare); Severe congenital nemaline myopathy (ORPHA:171430, occasional); 2 more
- LAMA5 (laminin subunit alpha 5): bent bone dysplasia syndrome 2 (OMIM:620076, 3/3)
- LGI4 (leucine rich repeat LGI family member 4): arthrogryposis multiplex congenita 1, neurogenic, with myelin defect (OMIM:617468)
- LMNA (lamin A/C): Restrictive dermopathy (ORPHA:1662, very frequent)
- LMOD3 (leiomodin 3): Typical nemaline myopathy (ORPHA:171436, occasional); Severe congenital nemaline myopathy (ORPHA:171430, occasional)
- LZTR1 (leucine zipper like post translational regulator 1): Noonan syndrome 2 (OMIM:605275, 2/20)
- MAGEL2 (MAGE family member L2): Schaaf-Yang syndrome (OMIM:615547, very rare); Fetal akinesia deformation sequence (ORPHA:994, very frequent)
- MTRFR (mitochondrial translation release factor in rescue): Autosomal recessive spastic paraplegia type 55 (ORPHA:320375, occasional)
- MUSK (muscle associated receptor tyrosine kinase): congenital myasthenic syndrome 4C (OMIM:608931); Fetal akinesia deformation sequence (ORPHA:994, very frequent); fetal akinesia deformation sequence 1 (OMIM:208150)
- MYBPC1 (myosin binding protein C1): arthrogryposis, distal, type 1B (OMIM:614335)
- MYH3 (myosin heavy chain 3): contractures, pterygia, and spondylocarpotarsal fusion syndrome 1A (OMIM:178110); Autosomal recessive multiple pterygium syndrome (ORPHA:2990, frequent)
- MYH8 (myosin heavy chain 8): trismus-pseudocamptodactyly syndrome (OMIM:158300)
- MYOD1 (myogenic differentiation 1): Fetal akinesia deformation sequence (ORPHA:994, very frequent)
- MYPN (myopalladin): Childhood-onset nemaline myopathy (ORPHA:171439, very rare)
- NALCN (sodium leak channel, non-selective): Congenital limbs-face contractures-hypotonia-developmental delay syndrome (ORPHA:562528, very frequent)
- NEB (nebulin): nemaline myopathy 2 (OMIM:256030); Typical nemaline myopathy (ORPHA:171436, occasional); Intermediate nemaline myopathy (ORPHA:171433, very rare); 3 more
- NEK9 (NIMA related kinase 9): ARTHROGRYPOSIS, PERTHES DISEASE, AND UPWARD GAZE PALSY (OMIM:614262, 3/3)
- NUP88 (nucleoporin 88): Fetal akinesia deformation sequence (ORPHA:994, very frequent); fetal akinesia deformation sequence 4 (OMIM:618393, 5/5)
- OTUD5 (OTU deubiquitinase 5): multiple congenital anomalies-neurodevelopmental syndrome, X-linked (OMIM:301056, 1/10)
- PDX1 (pancreatic and duodenal homeobox 1): Isolated permanent neonatal diabetes mellitus (ORPHA:99885, frequent)
- PI4KA (phosphatidylinositol 4-kinase alpha): polymicrogyria, perisylvian, with cerebellar hypoplasia and arthrogryposis (OMIM:616531, 3/3)
- PIEZO2 (piezo type mechanosensitive ion channel component 2): Gordon syndrome (OMIM:114300); Marden-Walker syndrome (ORPHA:2461, very frequent)
- PIGS (phosphatidylinositol glycan anchor biosynthesis class S): glycosylphosphatidylinositol biosynthesis defect 18 (OMIM:618143, 2/6)
- PIP5K1C (phosphatidylinositol-4-phosphate 5-kinase type 1 gamma): lethal congenital contracture syndrome 3 (OMIM:611369)
- PLEC (plectin): junctional epidermolysis bullosa with pyloric atresia (OMIM:226730)
- PLOD2 (procollagen-lysine,2-oxoglutarate 5-dioxygenase 2): Bruck syndrome (ORPHA:2771, very frequent)
- PLXND1 (plexin D1): Moebius syndrome (ORPHA:570, occasional)
- PPP3CA (protein phosphatase 3 catalytic subunit alpha): arthrogryposis, cleft palate, craniosynostosis, and impaired intellectual development (OMIM:618265, 2/2)
- RAPSN (receptor associated protein of the synapse): congenital myasthenic syndrome 11 (OMIM:616326, 1/4); Fetal akinesia deformation sequence (ORPHA:994, very frequent)
- REV3L (REV3 like, DNA directed polymerase zeta catalytic subunit): Moebius syndrome (ORPHA:570, occasional)
- RFT1 (RFT1 glycolipid translocator homolog): RFT1-CDG (ORPHA:244310, very frequent)
- RIPK4 (receptor interacting serine/threonine kinase 4): Bartsocas-Papas syndrome 1 (OMIM:263650, 3/3)
- SCYL2 (SCY1 like pseudokinase 2): arthrogryposis multiplex congenita 4, neurogenic, with agenesis of the corpus callosum (OMIM:618766, 6/6)
- SHPK (sedoheptulokinase): Isolated sedoheptulokinase deficiency (ORPHA:440713, obligate)
- SLC18A3 (solute carrier family 18 member A3): Fetal akinesia deformation sequence (ORPHA:994, very frequent)
- SLC25A46 (solute carrier family 25 member 46): Pontocerebellar hypoplasia type 1 (ORPHA:2254, very rare)
- SLC35A3 (solute carrier family 35 member A3): autism spectrum disorder - epilepsy - arthrogryposis syndrome (OMIM:615553)
- SLC5A7 (solute carrier family 5 member 7): congenital myasthenic syndrome 20 (OMIM:617143, 2/5)
- SLC6A9 (solute carrier family 6 member 9): atypical glycine encephalopathy (OMIM:617301)
- SMPD4 (sphingomyelin phosphodiesterase 4): neurodevelopmental disorder with microcephaly, arthrogryposis, and structural brain anomalies (OMIM:618622, 1/21)
- SOX10 (SRY-box transcription factor 10): Peripheral demyelinating neuropathy-central dysmyelinating leukodystrophy-Waardenburg syndrome-Hirschsprung disease (ORPHA:163746, occasional); PCWH syndrome (OMIM:609136, 1/3)
- STAC3 (SH3 and cysteine rich domain 3): Native American myopathy (ORPHA:168572, frequent)
- STAT3 (signal transducer and activator of transcription 3): Isolated permanent neonatal diabetes mellitus (ORPHA:99885, frequent)
- SYNE1 (spectrin repeat containing nuclear envelope protein 1): arthrogryposis multiplex congenita 3, myogenic type (OMIM:618484, 3/3); Autosomal recessive myogenic arthrogryposis multiplex congenita (ORPHA:319332, very frequent)
- TBCD (tubulin folding cofactor D): Early-onset progressive diffuse brain atrophy-microcephaly-muscle weakness-optic atrophy syndrome (ORPHA:496641, occasional); early-onset progressive diffuse brain atrophy-microcephaly-muscle weakness-optic atrophy syndrome (OMIM:617193, 1/8)
- THOC2 (THO complex subunit 2): arthrogryposis multiplex congenita-7, X-linked (OMIM:301127, 3/3)
- TNNI2 (troponin I2, fast skeletal type): distal arthrogryposis type 2B1 (OMIM:601680)
- TOR1A (torsin family 1 member A): arthrogryposis multiplex congenita 5 (OMIM:618947, 2/2)
- TPM2 (tropomyosin 2): Typical nemaline myopathy (ORPHA:171436, occasional); arthrogryposis, distal, type 1A (OMIM:108120); Childhood-onset nemaline myopathy (ORPHA:171439, very rare)
- TPM3 (tropomyosin 3): Intermediate nemaline myopathy (ORPHA:171433, very rare); Childhood-onset nemaline myopathy (ORPHA:171439, very rare)
- TRIP13 (thyroid hormone receptor interactor 13): mosaic variegated aneuploidy syndrome 3 (OMIM:617598, 1/6)
- TRIP4 (thyroid hormone receptor interactor 4): spinal muscular atrophy with congenital bone fractures 1 (OMIM:616866, 6/6)
- TRPV4 (transient receptor potential cation channel subfamily V member 4): metatropic dysplasia (OMIM:156530, very rare); autosomal dominant distal hereditary motor neuronopathy 8 (OMIM:600175, 15/20)
- TSEN54 (tRNA splicing endonuclease subunit 54): Pontocerebellar hypoplasia type 4 (ORPHA:166063, frequent)
- TUBA1A (tubulin alpha 1a): Fetal akinesia deformation sequence (ORPHA:994, very frequent)
- UBA1 (ubiquitin like modifier activating enzyme 1): infantile-onset X-linked spinal muscular atrophy (OMIM:301830); Infantile-onset X-linked spinal muscular atrophy (ORPHA:1145, frequent)
- VIPAS39 (VPS33B interacting protein, apical-basolateral polarity regulator, spe-39 homolog): Arthrogryposis-renal dysfunction-cholestasis syndrome (ORPHA:2697, very frequent); arthrogryposis, renal dysfunction, and cholestasis 2 (OMIM:613404, 1/1)
- VPS33B (VPS33B late endosome and lysosome associated): Arthrogryposis-renal dysfunction-cholestasis syndrome (ORPHA:2697, very frequent); arthrogryposis, renal dysfunction, and cholestasis 1 (OMIM:208085, 60/62)
- VRK1 (VRK serine/threonine kinase 1): Pontocerebellar hypoplasia type 1 (ORPHA:2254, very rare)
- ZBTB42 (zinc finger and BTB domain containing 42): lethal congenital contracture syndrome 6 (OMIM:616248, 3/3)
- ZC4H2 (zinc finger C4H2-type containing): Wieacker-Wolff syndrome (OMIM:314580)
- ZMPSTE24 (zinc metallopeptidase STE24): Restrictive dermopathy (ORPHA:1662, very frequent)
- ZNF335 (zinc finger protein 335): microcephalic primordial dwarfism due to ZNF335 deficiency (OMIM:615095)
- ZNHIT3 (zinc finger HIT-type containing 3): PEHO syndrome (ORPHA:2836, occasional)

Genes in whose patients this phenotype was looked for and not seen (1):
- COL6A1 (collagen type VI alpha 1 chain): Bethlem myopathy 1A (OMIM:158810, 0/1)
